Organism: Homo sapiens
Source: miEAA, NPInter mature

microRNAs (33):
hsa-miR-218-1-3p, hsa-miR-876-5p, hsa-miR-34a-3p, hsa-miR-378h, hsa-miR-204-3p, hsa-miR-378a-5p, hsa-miR-376b-3p, hsa-miR-449b-3p, hsa-miR-4458, hsa-miR-106a-3p, hsa-miR-487a-3p, hsa-miR-422a, hsa-miR-6893-3p, hsa-miR-3167, hsa-miR-378b, hsa-miR-378f, hsa-miR-34c-5p, hsa-miR-214-5p, hsa-miR-378i, hsa-miR-376a-3p, hsa-miR-490-3p, hsa-miR-154-3p, hsa-miR-744-3p, hsa-miR-378e, hsa-miR-449a,
hsa-miR-370-3p, hsa-miR-379-3p, hsa-miR-211-3p, hsa-miR-141-3p, hsa-miR-378d, hsa-miR-200a-5p, hsa-miR-378c, hsa-miR-147b-3p

microRNA set: CTD-2047H16.4
